Set: LINC01843
Species: Homo sapiens
Database: Enrichr library lncHUB lncRNA Co-Expression
Set type: genes whose expression correlates most with the named gene across public RNA-seq samples
Resource: https://amp.pharm.mssm.edu/lnchub/

Genes (100):
SLC26A6, DNAJC22, GPA33, MYO7B, NOXO1, PLS1, HEPH, DOK4, VIL1, MOGAT3, GMDS, ATP10B, LLGL2, CDHR5, C5orf52, ISX, MUC13, ANKRD40CL, SLC35D2, SLC67A1-AS, TRIM10, ZNF511-PRAP1, MPST, TMEM176A, GPX2,
EFNA2, TMEM176B, PRR13, SGK2, FAM3D, FOXA3, PRAP1, ADAP1, ANKS4B, GPR35, GUCY2C, FABP1, MISP, TMEM54, SLC39A5, GALE, SLC67A1, SLC35D1, ARSL, SPR, TMEM238L, RNF186, LGALS4, HNF4A, TST,
FUT6, TRABD2A, ASL, HKDC1, TSPAN8, GIPC2, FUT3, C12orf43, EPS8L3, MYO1A, HNF4G, SPMIP10, CDX2, VDAC1, BCL2L15, FOXD2, ASCL2, TMEM45B, R3HDML, BAIAP2L2, CDX1, MGAT4B, ZNF575, HDHD3, FUT5,
B3GNT3, TRIM15, NOX1, PPP1R14D, ETHE1, HNF1A, SMAGP, CLRN3, SCLY, CALML4, PRELID2, SEMA4G, CCL15, CDH17, BCL2L14, TMEM150B, TTC38, FGFR4, DNPEP, USH1C, PHGR1, NR1I2, COX19, IL22RA1, PDSS1
